Set: TG(14:0/22:1(13Z)/22:6(4Z,7Z,10Z,13Z,16Z,19Z))
Species: Homo sapiens
Database: Harmonizome dataset HMDB Metabolites of Enzymes
Link: http://www.hmdb.ca/metabolites/HMDB42479
Set type: metabolite
Association: protein-metabolite associations by manual literature curation
Measurement: association by literature curation

Genes (34):
- CPT1A (carnitine palmitoyltransferase 1A)
- APOC3 (apolipoprotein C3)
- MOGAT2 (monoacylglycerol O-acyltransferase 2)
- APOE (apolipoprotein E)
- MOGAT3 (monoacylglycerol O-acyltransferase 3)
- LIPA (lipase A, lysosomal acid type)
- CPT2 (carnitine palmitoyltransferase 2)
- LIPF (lipase F, gastric type)
- DGAT1 (diacylglycerol O-acyltransferase 1)
- PNPLA4 (patatin like domain 4, phospholipase and triacylglycerol lipase)
- P4HB (prolyl 4-hydroxylase subunit beta)
- PLB1 (phospholipase B1)
- APOB (apolipoprotein B)
- LIPG (lipase G, endothelial type)
- PNLIPRP2 (pancreatic lipase related protein 2 (gene/pseudogene))
- CPT1B (carnitine palmitoyltransferase 1B)
- LIPC (lipase C, hepatic type)
- LIPE (lipase E, hormone sensitive type)
- MOGAT1 (monoacylglycerol O-acyltransferase 1)
- CD36 (CD36 molecule (CD36 blood group))
- LPL (lipoprotein lipase)
- PNPLA3 (patatin like domain 3, 1-acylglycerol-3-phosphate O-acyltransferase)
- APOA4 (apolipoprotein A4)
- CES1 (carboxylesterase 1)
- PNLIPRP1 (pancreatic lipase related protein 1)
- PNLIP (pancreatic lipase)
- DGAT2 (diacylglycerol O-acyltransferase 2)
- CETP (cholesteryl ester transfer protein)
- APOA1 (apolipoprotein A1)
- APOA5 (apolipoprotein A5)
- MTTP (microsomal triglyceride transfer protein)
- MGLL (monoglyceride lipase)
- SLC27A1 (solute carrier family 27 member 1)
- CEL (carboxyl ester lipase)
